Transcription factor: BACH1 (BTB domain and CNC homolog 1) (part 2 of 2)
Species: Homo sapiens
Database: TFLink, small- and large-scale evidence

Targets, continued:
COPS3, SIAH1, DISP3, CCDC177, SLC41A2, EWSR1, CDC37, AXIN1, GARIN2, NKIRAS1, CAD, HNRNPUL2-BSCL2, LHX1, EIF4A3, TRIOBP, CPNE1, STK4, CCT8, TMEM150B, FHIP2A, BRF2, AFP, AKT2, TECR, ZNF570,
RTN2, CSRP2, CENPW, RNF213, UBE3D, CA11, FBXL17, LMNA, CAPNS1, CRTAC1, TUBB, FAR2, SLC25A33, ARHGEF1, ENAM, PIK3R1, TMEM39B, SNAP23, NMD3, ACADL, CTTN, FAM168A, PDE4A, RTL8A, SLC25A36,
CTU2, KAT6B, CARHSP1, DNAJC2, LIAS, POC1B, GTF3C2, CSE1L, PNRC2, BIRC2, RNF19B, CORO6, L3MBTL4, RBBP4, TBC1D14, PAX9, SPTBN5, BLOC1S5-TXNDC5, CEP131, RFX4, ZNF784, SEC24A, MTFR1L, RSPH14, THAP2,
SLC2A4, POLR1G, SLC39A9, RIN3, USP42, HIP1, RPS27L, ZNF770, BCAP29, PDGFC, RPA1, RAD9A, SLX4IP, MUS81, FTCDNL1, CCDC90B, EIF2AK1, MIPEP, MSANTD2, KRAS, WNK1, PEMT, KNL1, ATG5, FASTKD4,
ATF7-NPFF, CKS2, LAMC1, CLN8, GPAA1, MIA2, UNK, AZI2, TYW2, FAM13A, RECQL4, FBXO22, SMLR1, SKA2, GLI3, SGF29, TSHZ3, MMP17, ANO6, PSMD5, PEBP4, RFC1, ITPRIP, LARP4, FCHO2,
IGF2BP1, NRDC, HNRNPM, CADM1, FAM216A, TIPRL, ZNF410, ZW10, NSMCE2, ZDHHC18, CXCR4, ABCE1, CRELD1, ELOVL7, ATXN1L, ASXL3, FGD1, GPR148, CEP57, NSUN7, DXO, TINF2, SGPL1, C2orf69, FOSL1,
OTULINL, SLC16A10, PISD, MMD, SMIM29, HNRNPUL1, AURKAIP1, GAPDH, DENND4C, SLC45A4, PRKCE, DCAF17, RNF34, ZNRD2, ANKRD50, TSPAN4, MLXIP, LETM2, TNPO1, H2BC12, PUS7L, MCM2, FRG1, CCDC62, TSPAN12,
CHST10, TNFRSF1B, ZC3H12D, GNL1, ZCCHC24, NFKBIZ, XYLT2, EIF2B5, DGCR6L, NAGLU, PRDM11, DRG1, NCKIPSD, NMNAT1, MIB1, FBXO7, FGF5, ACY3, USP4, DRC9, HNRNPDL, PAQR9, RNF139, PRKAB1, SMDT1,
WBP1L, MSL1, UBE2M, CUEDC1, STX10, NBPF1, INPP4B, MADCAM1, ZNF23, STK17B, PADI4, DGAT2, RAD17, SNRNP70, RHBDL1, PMS2, ODAD3, DRC5, UBE2C, PGK1, CXCL2, ILF2, BMP6, ARL16, HK1,
NTAN1, ABCF2, UCHL5, XBP1, COXFA4L3, GIPC1, CHRM1, SLC71A3P, SLC39A14, SLC16A1, VPS37A, CDC73, GAST, NOL7, SLC2A2, APBB1, ATAT1, GPBP1L1, HES1, TMEM115, SMPD4, UBE2N, RAB30, STOM, PSME1,
EIF1AY, ZNF337, NGRN, NF1, GRPEL2, SERINC3, CCNI, CYP4V2, COX7C, SLC25A39, ELAVL3, PIGQ, PCLO, HNRNPD, ADCYAP1R1, HABP4, LRTOMT, UBAP1, MAIP1, PPIP5K2, USP15, ENDOG, PRRT4, DAO, HEYL,
H2BC18, HERPUD1, RO60, ZC3HAV1L, PHF10, MEF2B, OLFML2A, TOX2, PAN2, DNTTIP1, ANO5, COX18, FBXO30, GLMN, DPF1, LY75, MAK16, BRCA1, RYK, PSMC1, LMF2, TMEM106C, POLM, COPE, PDE5A,
TEAD3, SH2D6, RTL8C, DCUN1D2, ABCA2, FLRT2, KLF7, TXLNA, MTF2, CHD2, MYO5A, TLR1, CDIP1, BMF, IP6K2, FASTKD5, DENND6B, ACTR1A, CATIP, NIFK, LYSMD3, FRMD6, PNPO, CCDC83, MGAT4B,
RMND5B, WASHC5, ARHGEF10, LHFPL1, C8orf82, XRN1, MFNG, TRIP4, PSMD11, DLST, TBX21, IFI16, POP5, KRI1, FBXO33, RPL11, GBA2, KIF19, LARS1, PPIB, REEP2, DDR1, GFER, GET3, CYREN,
ENDOD1, ESRP2, YIPF2, USF3, JUND, POLR1H, NR4A3, FANCG, EXTL2, DGKG, TSG101, NIT1, CRTC1, TAMM41, SDHAF2, TPM2, CYRIB, B3GALNT1, OGDHL, NID1, SDF2L1, USP2, MARCHF8, EIF2B4, LUC7L3,
GPHN, ACY1, EMC3, NFIL3, MRPL11, SESTD1, UBE2T, GRK4, IMPG1, POFUT2, PLEC, PLOD3, DFFA, MDC1, TERF2, ACP2, FADS1, SKAP1, UBE2D2, ACRBP, CCDC163, SIN3B, ESRRA, PROKR1, RAB14,
TMEM45A, SEPTIN2, C2CD3, COQ3, ADAT2, FECH, MND1, TSACC, GOLGA7, CEP104, ALKBH5, DMXL1, ASAP3, CPEB2, LURAP1, MAP3K20, OSBP, FAM47E, MAP3K3, GBP6, LRRC27, ATAD3B, NUDT14, AMER1, RALBP1,
ZNF746, TREX1, SESN1, ELAVL2, C3AR1, MAD2L1BP, ST8SIA6, GABPB2, KDM2A, TOMM22, ELF2, ZFP30, FASTK, OSBPL10, GPR146, SNRK, NIPSNAP3A, TMEM187, DCTN3, PBK, H2AZ2, NKD1, ABRACL, SNX14, RPRD1B,
DRG2, SLC29A2, SEH1L, NAA35, RPS13, VPS9D1, VASN, DBF4B, AKAP8, VOPP1, NOS3, MAP3K14, WSB1, CSRNP3, TRIM52, VPS37D, SRSF2, IFT52, ZNF821, ERG28, CRHR1, GAREM2, TTI2, B9D1, HAX1,
DYNLT1, ACTR2, PPM1F, C20orf202, TLE3, UBTD2, HMGN3, BRAP, MARCHF4, WDR81, HIVEP3, DDI2, MIS12, BATF3, BMPR1A, PI16, PSMD14, DCTN4, ZNF217, GRAMD1A, PIP4K2A, UBA2, MAMSTR, SLC38A12, EXOSC10,
PRIM1, SART3, C5orf47, RYBP, RBM12, UQCR11, BACH2, TBP, ABCC8, CHST6, DOLK, WFDC3, SNX1, INSIG1, IRF9, TRIO, WEE1, PUM1, ELL3, PSMA3, ZNF133, ATG2A, PLD6, SACK1E, SLC30A10,
PTMS, IRF1, SAP130, PPP6R1, PIKFYVE, GTPBP1, EIF4A1, SPAST, ADAMTS14, ARL2, EP300, CDC42SE1, CHERP, SPATA7, PSMB5, CD37, MRPL13, CSKMT, COX8A, GSS, ZNF444, H3C1, AANAT, SH3BP5, NSMCE1,
RIC8A, DYNLL1, FUS, TNFRSF10A, WDR45, LBR, IL5, DNMT3B, FGF9, ZFPL1, IRX1, THUMPD1, ZNF785, HSD17B11, NIPSNAP2, DSP, TRIM58, SMG9, IFI27L1, GAL3ST1, ECHDC2, SP2, CPT1C, CHIC2, LBHD2,
RSAD1, SERPINB1, NKTR, NFE2L2, FBXW2, PRELID2, LBX2, CLK1, STK32C, CCDC117, LYN, POLDIP3, AQP6, PDCD1LG2, ESYT2, FAM199X, RGCC, MLLT6, CANX, RHOT2, PEDS1, RALGAPA1, OMA1, CD55, DNAJC27,
KDM3A, SETD7, RNF44, TYSND1, HTATIP2, APC2, RPS6KC1, SLC25A42, PCOLCE2, NOTCH3, AP1S3, C1orf198, UPF1, FOXK1, COMMD1, METTL9, GAR1, C19orf38, LTBP2, SAMD9L, NCKAP1, ADRA2B, EVC2, RAB10, SLC2A6,
LIN7B, XPC, SRPX2, ARID1A, DUSP15, MMP13, SYT17, PPWD1, RAI1, KLHL18, FAM53C, KLHDC1, HERC1, SLK, MDGA1, IZUMO4, AGO3, GTF2B, CNR1, BCL9, CDADC1, ETV5, SOX12, STC2, SPG7,
PCF11, RBM43, YBX1, CD22, RUBCN, SPRY2, ADAM12, C14orf39, CNKSR1, SLC66A1, GOLGA5, DERA, ERV3-1, PCBD2, BCL2, BAIAP2L1, SLC35F3, LLGL2, PDF, C1QTNF6, MRPL16, FAM222A, DUSP14, DECR1, CNTN4,
OGA, AP4M1, SIX5, ARL10, HMGCS2, NUP188, LRRC58, RPL7L1, SYPL1, DEDD2, NDUFV1, TMEM250, SNRPC, PPP1R15B, ABCB10, MAP7D1, GALNT11, SFT2D3, SIX6, CASP7, ENAH, GPR3, OASL, RBKS, SSTR2,
DPH7, MICU1, DAPK3, CAMK1D, CRAT, SEC63, RTKN2, TXNRD1, TMEM132E, DNAJB12, POLH, SMU1, SUPV3L1, NAA16, CCDC61, ANKS1A, MYL12A, CYB5D1, KLHDC10, PDXP, TOR3A, PLXNB1, TRAJ11, LRP1, NXN,
IRX5, FDX2, STIM2, CFAP73, MAN1B1, FUZ, RABGEF1, MYO7A, ATP6V0E2, IL13, RPL3L, SLC12A2, H4C1, NDST2, SMURF2, NUMBL, ETV6, PLPP1, APH1B, POM121L2, USP38, ING3, ATP5F1B, ARIH2, RAD21L1,
NOM1, PFKFB2, ENTR1, GTF2H4, VPS29, IPO4, CCDC6, G2E3, ETV1, PHTF1, MRPS22, RORA, GMEB1, CYTH1, CHCHD10, COPS8, TTLL13, TRMT11, RPL12, HTR1E, DVL1, MED6, ZMYND8, RPS6KB2, PHLPP2,
CAMLG, GLG1, IFI27, CNST, TRIAP1, SLC22A23, MAP4K4, SMIM7, NFE2, H2BC4, DPCD, MICALL1, SPP1, FOS, GXYLT1, ARID5A, NECAP1, HEXIM2, PKIB, GPR160, ALDH18A1, RING1, MRPL3, PKN1, HNRNPR,
BOD1, KIAA1143, UNC13B, TCTA, RXFP3, SLC38A6, CEP290, SVOP, ZNF254, BPHL, GRK5, SLC25A40, PPP1R12A, CNOT12, CCDC134, TRAJ5, UGGT1, ZC3H18, ZNF200, SHANK3, TRIP13, LRFN4, TRBJ2-6, ZNF367, DUSP6,
SFN, MPND, ERP29, ELF1, TXNL1, FBXO41, TPR, CDK5RAP3, DERL2, HMBS, CCDC40, CD99L2, WDR37, ARPC1A, SCAF1, DNAJC5, AFG2B, SUFU, MELK, RASSF2, TMUB1, NEU1, SERINC1, FAM81B, ZNF843,
CSRNP1, CYB5R4, PKD1L2, PTPA, EMP1, HBS1L, PEX13, SNX18, UNKL, PLEKHG4B, SPATC1L, CEP78, FZD3, SPCS3, C2orf68, SAMD4A, TYMS, COQ10A, HUWE1, KCNB1, TLCD4-RWDD3, PAFAH1B3, NCOA7, ZBTB21, DCDC2,
ISG15, DCP1B, KIF9, DSTN, STAT2, CLP1, SPRY4, HIPK2, LEFTY1, NTRK1, PSMD9, DAAM1, RPS28, DHX15, ALCAM, CNTROB, MAST3, GATC, PHF12, ZNF256, BUD23, HNRNPU, VPS4B, CAAP1, NUDCD1,
COPS7A, FOXA2, KDM5B, MOB4, C8orf76, SCO2, PTPRU, TBC1D10B, TMEM116, CAPZB, NPHP4, EXOC7, ODF2L, GLO1, PCYOX1L, H1-4, IGHMBP2, BHLHA9, ZNF764, P4HTM, CCM2, LSM14B, CFAP97D1, SQLE, ZSWIM7,
BICD1, ARHGEF17, ME2, ZC3H12C, TMEM37, VPS37B, PIP4K2C, KSR2, IST1, FTSJ3, PNKD, PSEN1, TCERG1, ARF3, ACTR10, NUB1, HYAL3, EVI5, SAXO1, KLF10, BLMH, TTLL11, INHBB, ARL6IP4, INPP5A,
ANKRD13C-DT, APPL1, ELL2, TSLIG2, RAG1, DGCR8, FAM76A, HROB, SREBF2, PKN2, CDC40, DHRS3, TBC1D7, GOLPH3L, MSH5, TEAD1, AFDN, LRRC23, MAFB, RSBN1, SSTR5, RACGAP1, TCAIM, ADAT1, ZNF581,
ZBTB5, CFAP20DC, MEX3A, ING2, MIPOL1, DNM1, REV1, RAB18, CMC2, PTGES3, KIF22, DHX30, ZC3H6, SNAI3, TAS2R14, DIAPH1, KHK, MAPK7, MISO1, NOLC1, LEKR1, ALKBH3, CARINH, FKBP14, RNF40,
DENND6A, PRKAG2, INO80B-WBP1, DDX24, VKORC1L1, CTSB, ALKBH6, TRERF1, FNDC10, C1orf94, MEGF8, PREPL, TRBC2, PRPF38A, PYGB, BIRC5, KCNK1, SLC66A2, AGAP3, CCDC157, UBE3C, CLN3, SLC12A4, MATCAP2, AGRN,
NAPEPLD, SBNO1, MEPCE, POM121C, CCDC42, TRBJ2-2P, SELENOH, BTBD7, DPYSL4, FMC1, FBXL8, GLDC, ARHGAP21, D2HGDH, KRTAP2-3, GLUL, ST3GAL1, KLHL17, UBE2L6, WNT10A, NKIRAS2, CREM, ACTR1B, LTB4R, ORMDL1,
ZNF585A, CREG2, DCTD, EHBP1, TTLL6, DOLPP1, MAPK8IP1, ITPKA, COA8, UCHL3, MYORG, NUP214, RPS6, AKIRIN2, OR9A4, CELF6, SPIN1, CNIH3, E2F5, MRPL46, NSUN6, NKX2-3, TTC38, LRRC3C, ZKSCAN2,
EXOSC7, HCN2, TBC1D13, ZNF526, FBXW8, C8orf44, ARFGAP1, RIC1, HSF2BP, RHCE, FKBP7, ING4, C3orf52, CLIC2, SYAP1, DYSF, GALE, NXT1, DUSP1, CHMP2B, STAT5A, KIF3A, RAB2A, ZNF81, ZNF2,
RAPGEF5, FAM168B, TRPM7, ADGRB3, COQ4, XTBD1, VPS33A, M6PR, WDR35, COL16A1, ANKRD52, HP1BP3, FUBP1, RMND1, SMAD4, BSDC1, MMGT1, SLC25A16, CBFA2T2, ZNF384, CSTB, NAGA, PCBP1, VPS53, RAB29,
FRAS1, RPS19BP1, BICD2, ABT1, ENKD1, RAB6A, SMYD3, PPP1R18, IL17RB, SLC30A4, TMEM248, SYTL1, TPK1, RHEX, ZNF321P, EGLN3, ATP10B, PDLIM7, CLTCL1, INPP5K, MKNK2, POT1, ZNF543, DAB1, ZNRF3,
NAP1L2, STXBP4, TP53, KAT5, SLC38A2, BRD3, RRP1B, BLCAP, CMTM4, UBXN2A, FNBP1, ZYG11B, ITGB1, KLHL25, MPV17L2, AKR1C3, RAB2B, HDAC10, ELOVL5, CGREF1, LSR, NDRG4, TUBB3, MZF1, NOP2,
TAF1D, DYNC1LI2, POLE4, DPP6, SCML1, ERF, LRPAP1, PRKDC, INPP4A, SDCCAG8, MIA3, HLA-C, CADM2, CCSAP, MORC3, PGAP2, TIPIN, EPC1, GTF3C1, IL21R, MRPL49, ZNHIT3, HACL2, IRF5, PABIR2,
FAM149B1, CCSER2, ALDH1A2, MRPL1, ZNF558, ARHGEF11, ZNF813, CCSER1, ALDH3A2, PHF19, CDK13, PEF1, SRD5A1, GAS6, ARL5B, PIF1, KLHDC4, BDNF, USP3, DNAH10, SAMD3, LRRC49, MTLN, POP4, RPP25L,
CWC25, ACAD9, PAQR4, SRSF3, RASSF7, IVNS1ABP, DHX40, MITF, MET, AP1G1, IFNAR1, EHD1, PPP1R1B, ZFP36, OAT, REPS1, FLVCR1, GNPDA1, TBX18, FOXO6, MAML3, MIB2, UBA3, HAGHL, LGALSL,
KIAA0753, CA13, ZNF641, NKAPD1, CNTN1, YPEL5, TM2D3, ARRB1, HBP1, PRICKLE3, FAM53A, PRR9, ADAMTSL4, RASD2, CREG1, WDR75, PPP1R2, EMC7, PTPN12, SLC52A2, AKT1S1, RTL5, MAPK13, B4GALT7, MED13L,
CCDC137, AMBP, LCN12, CAMKMT, USP10, CCDC12, TEX9, HMGB1, VANGL1, DUSP16, PKD1, NDUFA7, TENT4B, PKN3, PFN1, IFT74, ABCF3, TBX3, MYOM2, ZNF852, GALNT1, BCAM, CDK14, AARS2, CRYBG2,
GLIPR1L2, PATJ, RNF227, CERS2, RTN4RL2, ADCK1, OXSM, HMCN2, ZNF142, UGGT2, SLC39A3, UBTD1, DCUN1D5, ATP5ME, FANCB, PTDSS2, CASK, SLC12A8, CRYZL1, MPC1, AGO4, ZCCHC7, RPL19, TUBA4A, CRABP2,
TMEM167B, MT3, HERC4, MARCHF10, NOP14, NOL8, FKBP2, HAPLN1, MAU2, SMARCA2, DENND3, FAM228B, ZBTB37, PXMP4, B4GALT4, DCTPP1, CDK2AP2, PSRC1, EEIG1, BNIP3L, LDB1, ARHGAP19, JUN, PPP1R11, BUD31,
LRRC71, ID1, DEPDC7, PDAP1, ZNF687, SCYGR1, UBE2Z, CHST8, TSPAN8, ANAPC13, XPO6, TM4SF19, EIF3I, MLLT1, CYP1A1, SEC22B, TPP2, NDRG1, MOGAT1, STARD4, MGME1, LRRC37A3, CACTIN, CAT, NCBP1,
CDKN1A, MRI1, DONSON, ODR4, C18orf32, UGP2, MGAT5, PNISR, ARIH1, YAE1, GSTO1, ZNF839, UBQLN1, WDR73, TRIM3, NAE1, SECISBP2L, FOXQ1, WWC2, BCCIP, HESX1, NEMP2, AARSD1, ITPR1, FOXP4,
MRPL55, MACROH2A2, TUBGCP6, SIPA1L3, ZNF610, NSMAF, C1orf56, RNF41, PRXL2C, MTDH, SLC35G4, AHCY, SPRYD7, HNRNPA2B1, TMEM120B, STON2, WHRN, WDR91, TMEM52, TSSC4, TAF1B, SULT1A1, CNTRL, FOXO1, VSIG10,
NPHP3, ASB8, CUEDC2, PWWP3A, NUDT15, RAP1GDS1, RNMT, UNC119B, TMEM181, EIF3B, YIF1B, AP1S2, CAPN10, LSM8, TSPAN14, TMED1, NAAA, TNIK, RPAP3, FRMD8, RUVBL2, ATP13A1, DNMT3A, SNX5, MPC2,
RHOBTB2, NANOS3, ZBTB4, PARP8, FAM120A, MIX23, MACF1, HEMK2, RAB5B, SKIC2, IL23A, NAT9, KLRG1, SLC46A1, BCL2L13, NSFL1C, HEMK1, TMEM200C, SLC35H1, TLCD3B, ELAVL1, HMG20B, MPV17L, CTH, CFAP251,
HGH1, KLHL29, CLN5, FOXK2, PTPN6, PDIA4, IFRD1, KCNIP2, RGL1, BCL9L, PSMD1, ZNF569, ADAM18, CNGA4, EVA1C, BTBD19, FSTL3, ST6GALNAC1, FAM120B, EDC4, GTPBP2, MSX2, CD300LG, STUB1, DIP2C,
FUT2, SLC9B1, CCDC136, INSM1, TMED4, PSTPIP2, SARAF, VSTM2A, PANX2, BMP2, ALG3, REPIN1, CPSF7, RIMKLB, VCF1, VSNL1, KCNH8, ZNF580, NINL, EIF3K, DBP, SNX17, ENC1, GDAP1, SORL1,
PTPN23, ASCC1, BIRC6, PGP, TUBA1C, GLB1, CHD1L, CAPS2, MRS2, TBC1D22A, ACHE, ITGA6, FAHD2A, NHP2, TUT4, TTC16, RPL10A, SATB2, TMEM126A, ORC5, POLG, HIKESHI, SLC4A11, ZNF649, STATH,
TXN, SLC35D1, ZNF25, F13A1, GRAMD1B, MSH6, LZTS3, AP2B1, LIN54, LFNG, GGA1, SLC38A1, ATR, ARID4B, RNF187, PUS10, NFKBIA, XKR4, EPHA8, ZNF274, ARL4D, PHF1, SYNE4, CDCA4, EIF5,
ZNF706, CUX2, AKR1B10, PAXX, ARHGDIA, PNO1, MTF1, PRKCSH, ADORA2A, STXBP1, IGF1R, STRIP2, HOOK3, MTNR1A, ZNF175, BARX2, XPNPEP1, PRELID3A, RIMOC1, TTBK2, SFMBT2, PARP3, ZFHX3, NDUFA12, IL18RAP,
SLX9, EIF5A2, TTC17, DGKA, AK7, CDC37L1, FBXL9P, THSD4, ACSS2, TIMM10B, DERL3, PDE11A, MORN1, GTF2IRD1, KLF11, ADAR, ANKMY1, ZNF567, BET1L, RFX6, CHMP3, IQANK1, RGS5, PEDS1-UBE2V1, SORCS3,
BIRC7, ANKRD11, APEH, SPSB2, ADAMTS1, ZFHX2, IL12B, SCRN2, B3GALT6, RRAS2, LIMA1, ZNF516, NAT10, GPN2, RBBP6, SLC25A15, ATP2C1, CAPN15, ZNF774, FANCI, PLPPR5, CDH24, DAPK1, WIF1, TULP2,
LYPLA2, PINK1, PCDHB5, TESK1, COMMD3-BMI1, MRPL4, HADH, MYG1, AIMP1, HIC1, DMPK, UPK3B, MRGBP, MYCL, TSPAN7, KCNS2, SYNGAP1, SIRT5, ATPAF2, JADE2, HPS5, ANXA4, UBC, C8orf34, TBC1D16,
FSTL4, YBEY, NR3C2, NUDT10, GPATCH4, ILRUN, G0S2, SNRPG, PRIMPOL, LZTR1, RPS3A, UBALD1, LPCAT1, DDX19B, PNMA1, FTSJ1, EEPD1, MDP1, SRRT, ARHGEF19, DNAJC16, ANAPC15, TM2D1, TSPAN10, TFB2M,
GRIN2A, METTL21A, AHSA2P, GNG7, LOC645967, MMP1, SLC6A17, RUBCNL, TMEM70, FTH1, STK38L, PIGO, ZFP69, ERCC8, DDX50, CSRNP2, EXD3, CYTH2, PRICKLE4, POC1B-GALNT4, SHC1, MCM10, PRUNE2, RPP25, MIEF2,
SH3GL3, CASKIN2, CFAP119, MRPS14, EPS15L1, ZCCHC2, MBP, POLR1F, TRAPPC1, BRCA2, SF3B4, ZNF10, PTRH1, DDX6, WDR89, CSGALNACT2, DAZAP1, LATS1, SOCS5, RASGRP2, SLC25A28, TAPBPL, COL4A4, WAPL, APP,
TMEM255B, LYSET, ASAH1, TRIM41, BAZ1B, PHYHIPL, OTUD4, SSH1, SPEF2, PRR14L, RTKN, CREBRF, CRIPT, FAM3A, CDC27, FOSL2, ZKSCAN8, ERAP1, BMP3, SRSF9, LYPLAL1, LEMD2, NEURL4, SAMD11, ZNF692,
LDAH, ARV1, HECA, NSD2, SYT14, CHRAC1, SMARCA4, CLTB, PARS2, MEAF6, TMCC3, ANGPTL4, PER1, FAABTP, POLG2, RAB25, TBCCD1, ZNF460, HARBI1, SLC35A5, DMTF1, VPS37C, ZNF496, MAML1, HPS1,
TLN2, RHOH, MMADHC, SF3B5, GTPBP6, RILPL1, TRAJ9, CHPF2, STRAP, WDR5B, CAMTA1, IFT122, POMZP3, ZNF474, EMC4, PPP4R4, TTC22, RPS9, BCAT2, SETD4, VAV2, CNOT2, ZNF77, FLT1, PAQR5,
PIGF, LRRC56, ANAPC4, ZFYVE28, JUP, PRAME, AHI1, DUSP13B, NT5M, TICAM2, LRRC14, TNFRSF19, TTC1, PDXDC1, U2AF2, ORMDL3, PYM1, METTL26, PIPOX, KDSR, IKBIP, HNRNPAB, CHMP2A, MISP3, SERTAD2,
TRAPPC12, VEGFB, CD2AP, AUTS2, MLEC, NFATC2IP, COL1A1, IMPDH2, SLC1A4, MRPL40, TRAPPC2L, GAS1, MT2A, ZNF638, PHF20, TBC1D9, TRBJ2-7, CENPBD1P, HAUS2, ZNF862, GPR157, RAD9B, PERP, ZNF554, KMT2A,
HINFP, ZBTB25, MSI2, RGS20, MRPS27, PLK5, APBA1, SPATA20, RAVER2, OCC1, TBC1D32, NDUFAF6, NUDCD2, PITPNM1, UBE2O, AJAP1, FGFR1OP2, ABCC5, CADPS2, HLA-DMA, PSPH, GHITM, H2BC17, HEXA, SLC25A37,
SCAMP3, EPHA4, ECHDC1, NPTX2, ACSL3, PSMB3, ACBD6, UQCRC1, USF2, HSCB, CPSF4, SLC25A25, NDOR1, ATP5MF-PTCD1, CTDSP1, RIMS2, RSRC2, B4GALT3, ZMYND12, IFI44L, HOMEZ, ACADVL, SOS1, MMAB, LAMP1,
DHX32, ORAI1, FCHSD2, FAM151B, NSMF, BID, CLEC7A, ZNF668, SLC17A7, PEX3, TRAJ7, BCAP31, SFPQ, ARL6IP5, CRYBG1, FNDC8, BYSL, GDPGP1, LRRK1, SPAG1, STAT6, PARD6B, SLC36A4, IRF6, RNASE11,
DSN1, MKI67, MVK, WDR7, YARS1, ZBTB48, ELOVL2, SLC43A2, GAMT, SLC35A4, CEBPA, RRP8, SLC25A12, UBA52, RBM4B, ATG9A, RNFT2, ADAMTS20, IRS1, ZNF34, HYCC2, SEPTIN11, DGKQ, SUB1, FBL,
GADD45B, SMIM20, CCDC24, POLD1, BRD8, GNAI2, HCST, MDH1, CHD3, C11orf68, ADGRL3, NIPAL1, SIGMAR1, POFUT4, GLCE, MDN1, ZNF844, BARD1, MARCHF7, WRAP53, RGS10, ZNF484, SUDS3, FARSB, CCDC78,
SDF2, CACNA1D, SLC50A1, KIFC1, CATSPER4, NDUFAF1, NUDT8, PLAG1, CYSRT1, RNF26, CHMP4B, UBE2F-SCLY, PDXK, CLIP4, NHSL1, VEZF1, MKLN1, AGA, STK40, CASP2, TOM1L2, LTO1, TM7SF3, SLC34A1, KRTAP10-4,
ALDOA, TRAJ10, CCDC191, SNX10, ESR2, PXMP2, BNIP3, HSPBAP1, SEC24B, GPRIN2, CACNA1H, CBR1, MX2, POLR2A, ACYP2, HEXD, MSH2, NOXO1, ZBTB42, SLC5A11, TMEM230, ABHD5, VSIR, NAGK, METTL5,
VRK2, CNTNAP1, PCGF1, MEIOC, ZNF574, NDUFAB1, RPRD1A, YTHDF3, DLGAP5, LARP1B, MARCHF2, UQCC4, MINAR1, SUMO3, ACTR3C, FERMT1, HASPIN, GFRA2, SLC25A4, GRHL3, ARRB2, SAMD15, SGSM3, MTRFR, CLIP2,
ZNF143, MMP25, TMEM243, RHOF, FLOT1, IFNGR2, BBS7, SNX27, ELMOD2, ESPN, DBF4, EIF2B2, B4GALT1, NUP54, RUSC1, AKR7A2, HOATZ, H1-2, GDF7, MCCC1, TMED5, KIF26B, BAHD1, TRPT1, EIF1B,
CLCN6, GSE1, HERC5, SYDE2, PTBP3, H2AC20, KIF20B, PROK2, ORMDL2, CDCA7L, MTCH1, DNER, PTGIS, ACTN3, TSEN34, NFKB2, CTC1, LIMD2, MAN1A2, TTF2, ZNF573, PIGZ, SHLD1, FBXL19, PUS1,
USP39, UBP1, HTR5A, RPS18, TMEM266, BACH1, LUZP2, ZBTB1, CUTA, RBM27, TBL1X, KIF15, TXNDC11, ENKUR, MMP9, THOP1, CUL5, RRM2, TMEM222, ANO4, FAM124A, WBP1, MTR, ULBP3, MYLK,
FIP1L1, TMEM9B, PARPBP, H2BC15, HCFC1, DRC4, TTL, NELFE, KLHL12, JARID2, PDCD5, NTMT1, MBD4, ART5, AIG1, SAT1, DNAJC19, KRT10-AS1, PSME3, SELENOK, LRRC8D, AHCYL1, PTMA, TMEM42, ZCWPW1,
USP24, HSPB3, ZHX1-C8orf76, BCR, FZR1, USP53, TRPM3, AKAP9, EGR1, NPPC, ZNF772, PRPSAP1, ZDHHC21, RHOQ, PRR11, VPS50, HLF, MYC, MYNN, IFT46, CHRDL2, FOXP2, SERTAD1, TMEM256, MROH1,
CA8, BRAF, OR2AG2, DLG4, POLDIP2, RNF146, AGBL3, RDH14, ZNF736, CGGBP1, AKR1B1, ZNF768, LPCAT4, ARRDC4, CENPV, FSTL1, KIAA0319L, POLD3, RSBN1L, TYMP, ZNF653, RPS21, EML3, ARMH3, MED28,
ATM, ELFN2, BHLHE41, NINJ1, TMEM234, FKBP1A, RCC2, GDF9, AACS, FBXO46, LDLRAD3, ALAS1, ARHGAP28, CASP3, ACSF3, BUB3, TLK1, TIFA, ADAP2, FIMP1, ELK4, HNRNPA0, CIAO3, PRSS36, TMEM39A,
METTL25B, CASP6, SLC27A5, MOB3B, CD164, C19orf48P, SLC9A2, SNAPC4, NUDT16L1, RPL9, RELCH, ST3GAL2, POU2F1, CENPU, C3orf80, SFXN4, CR1, TRIM16, HEY1, SLC26A4, DDX23, CLDN1, SLFN12, ICA1, RBM7,
TMEM163, SWAP70, RFC3, CACFD1, CDKN2D, EPHA6, TBCD, TMEM79, OLIG2, WDR26, SUPT6H, PRRC1, BAZ2A, GOLGA4, ZNF677, ZNF561, ZAR1L, SPG21, ULBP1, CSPP1, SNRPA, TREX2, TCERG1L, PI4K2A, DUSP23,
TRAM1, ZNF740, CCDC148, RTL10, TZMP1, SNX32, RCOR2, PLEKHF2, TBCE, C3orf38, TOMM5, KIF17, KMT5B, SHKBP1, KIFBP, TBC1D10A, RD3L, ARHGAP22, PSTK, LRRC8B, UTP20, JTB, THNSL1, OSBPL9, OAS3,
UBE4B, PET100, FBXO38, ZNF354B, THG1L, RINT1, YWHAZ, TIRAP, DPY19L4, SUPT16H, BRI3BP, PLEKHM1, SH3KBP1, PCM1, RAB27A, DDX54, GDE1, BCL2L1, ABHD17B, HS3ST3B1, LMBRD2, TRIM47, ZNF667, SMIM1, DYNLRB2,
TRBJ2-1, IMPDH1, GOLGA2, BBC3, CCDC110, ADRM1, DVL3, CPNE7, MTMR2, CCNA2, CCNT1, SNAPC2, MEF2D, DNAJC8, ANKRD28, IPPK, ENO1, RELA, ZDHHC12, CCNL2, SETX, SEPTIN10, MRPS34, SH3YL1, SNN,
WDR74, COMMD2, SH2D7, ZNF117, FCRLA, NUDT5, CCT2, TMEM106B, LMLN, WIPI2, PCBP3, CRACD, RBM47, FYTTD1, POMP, CHRNA4, PXDC1, NUDT11, RETREG2, TLE6, CCT6A, ADAMTS10, PGAM1, TM2D2, THAP1,
UBXN1, TMEM208, CREB5, APAF1, NHERF1, TRIP10, FITM2, MYO19, PACSIN3, B3GALNT2, ATP1A3, EFNA1, PRKCH, WWTR1, GGA2, CXCL5, PGPEP1, EFNB3, TUFM, ATF1, POLR3H, WDPCP, HYKK, NFYA, POP7,
NMT1, CCNK, GPX4, ZBED3, TBCK, DCBLD2, DRAP1, NUTF2, TNC, BEND6, SH3BP5L, GGCT, PIAS4, PALD1, ACE2, KCTD12, FH, CHAF1B, TOB2, VLDLR, TRIM63, KLC1, CDKN2C, TUBA1B, GJC1,
ARPC2, COPA, RNPS1, ATF7IP2, SLC35D3, CALM1, CCDC159, GP6, NDRG2, ENTPD2, PSMD12, ATG4B, MPDZ, SFXN3, NCLN, VENTX, CORO7, SYT2, GH2, FGFR3, CDKL2, ERMP1, CD302, NOCT, PRKD3,
MCM3AP, COQ9, MRPL33, C10orf143, PRDM15, PPT2, OTUB2, SKP1, INTS9, ANAPC5, NPAT, NIPAL3, PCGF5, PTPRD, MAPK14, STYXL1, PMVK, LAMA3, EFNA3, UQCC6, IKZF3, RMDN3, PDZD2, CCT7, PACSIN2,
APLF, COMMD9, TNRC18, CABIN1, TSR1, ACTN1, RPSA, HOXA4, UTP15, PKDCC, ING1, MAST4, NSUN2, NKX2-6, AP5Z1, UHMK1, GARIN5A, PLAAT4, ZNF639, GOT1, AKR1A1, NTAQ1, SGPP1, CSNK1G3, ARL3,
TRANK1, SRSF1, SPATA2, LIAT1, TAS1R1, ZNF593, ATP8B1, GAD2, ZNF510, B3GLCT, NAGPA, PTCH2, CHTF8, CHN2, GCN1, PPP1R3D, ZNF391, DOHH, ROMO1, CDKL3, KREMEN2, PRKACB, RASL11B, ANKH, SEMA3C,
TMTC4, CNBP, TTC21A, SETD1A, PPP1R21, ZNF174, C12orf57, COMMD7, DDX59, UBXN4, USP54, BHLHE40, RTBDN, ASL, UGCG, FBXW5, SETD1B, NPPB, NKX1-2, DKK1, FAM110A, DTNB, ZNF544, MAPK3, MARCHF6,
ATAD3A, RPS17, ZNF576, RAB11FIP2, MCF2L2, TACO1, FZD7, ACSM3, ASF1B, TALDO1, THBD, RPGR, NPHP1, RALB, KDELR2, RBM42, TRMT44, ALYREF, ATAD2B, FAXC, RGMB, ELOVL1, INO80B, BIVM, NANP,
IRX3, FAM117A, LUC7L, SCAF4, EPS8L3, NDUFB3, SQSTM1, DIPK1B, LRIG1, CEP83, ZNF423, DOCK5, TMEM201, CHD1, AP3D1, NPW, ITGB8, TOP3B, SOCS7, PRPF31, TDP1, UBE2I, DIABLO, TRAPPC6B, USP12,
PIBF1, ZNF236, BSG, TMEM170B, ZNF555, GGN, SEC23A, NFS1, TOP2B, RMC1, CRYL1, UIMC1, ZNRF2, B4GALT6, TTLL8, ACO2, PRRC2B, GSKIP, OPTN, RESF1, PLPP4, HCFC2, ESF1, ARFRP1, OSBPL1A,
FKBP4, TBKBP1, IDH3A, ADSS1, PSAP, BAIAP3, TAF4, DYNC1LI1, RAB11B, DDX19A, KCNA7, KCNJ5, NRP1, SELENOO, UBE2V1, ANKRD40, SP5, SPTBN4, SPECC1, SOCS3, NARS2, CHMP1A, NOC2L, CYB561, CENPN,
POLR1D, CAGE1, GATA6, DMAC2L, SRSF5, MRPS26, RRP1, ZNF195, OVOL1, SCAMP5, EME1, ALKBH2, HELB, ZBTB20, RPL24, HMGA2, CARM1, FAU, WDR6, SUGT1, P2RX4, RNF149, COPS5, CIDEB, IFT20,
IDH1, ABCD3, KCNB2, TAC1, GTF3A, MEX3B, GMCL1, FUOM, VWA5B2, PRADC1, STAT3, SNX19, RASGEF1C, MIOS, SLC25A32, MED14, EIF2B1, RELL2, PMF1, TAF11, UTP25, ATP9B, ZNF586, KBTBD2, KIF2C,
IGF2BP3, ARPC5L, IKZF2, ACVR2B, TSNAXIP1, TFPT, RABGAP1L, COL25A1, FAM117B, CD248, MRPS25, GPSM3, SRF, MAGOH, YEATS2, SYN2, DAP3, NBAS, RPS26, CT62, CBR4, PUDP, ARRDC3, RAB11FIP1, TRIM8,
CYP4F3, RAB11FIP3, MCRIP1, BAHCC1, SCNM1, PICK1, HEBP2, ZSWIM5, RRM1, TOMM7, INTS15, CORO1A, SAP30BP, MOGAT3, XKR9, RPS14, MPHOSPH6, DMRTA1, SRRM2, NES, TAFA3, STAMBP, FAM78B, LAMC3, MAP2K3,
AQR, ZFP1, FEN1, TBXT, ATP5PF, HRAS, ARG2, SNX33, PPP2R5A, ANKRD27, KGD4, ARL4C, CCT4, GLCCI1, SLC71A1, SYVN1, SMIM10L1, HES7, P4HA1, RNF170, RGL2, TRAPPC10, SGO2, WDR20, HNRNPUL2,
MZT1, TMEM87A, RAB1B, GPN3, CLIP1, BTRC, PCNP, TMEM97, DMAP1, RDH10, LRSAM1, ZNF536, TMIGD3, TMEM41A, ARID1B, RBM23, CNGA1, EIF3D, MYH10, SLC25A22, ARFGEF1, SYNGR1, SAP30, NEFH, MKNK1,
PTCHD1, AIFM2, LATS2, BMP8A, TSLIG1, RNF126, PINX1, IDE, RABEPK, RIPOR1, RPL27A, GRIN2C, FSBP, CFAP184, AGO2, ARL4A, FANK1, PFDN2, MAP2K7, RIF1, NUDT3, DLX3, LRRC1, LRP2, KAT6A,
LDLR, HMGB2, DPYSL3, GEM, PPP1R12B, SCNN1G, ADNP2, WDR27, PHTF2, LARP1, SPTY2D1, ZSCAN29, NTRK3, UBE2A, NDFIP2, PPIF, MRPS2, CORO2B, C9orf72, IFTAP, ENOPH1, CNOT8, CZIB, ADORA2B, VSTM4,
PURA, ITPRID2, SH2D5, SUN1, FBXO42, ADAM19, GNAZ, ANKIB1, TLR5, EOGT, KLHL22, MORF4L1, MICU3, THBS1, RPL26L1, OR56A3, TDO2, ITPKC, BPTF, RBFOX2, MCCC2, NKX6-1, SCFD2, EARS2, COMT,
IDI1, FANCA, FBXO44, NCBP3, RPL8, HOXA9, CTU1, AKR1B15, KCNJ11, CENPO, CEBPG, MTMR7, BRMS1, PIGW, SMCHD1, INTS10, CD276, ZBTB14, SHISA5, DTWD2, ZNF445, CNTD1, RRP9, DOP1A, BMP1,
CRTC2, LIPT2, RPIA, DIP2A, SKIC8, LRP1B, BABAM1, DCC, CDNF, TMX3, MRPL51, RBM38, CD28, ZNF568, KRT8, GJD2, HMGCS1, AUNIP, ANKRA2, RPL22, ORC2, ZCCHC9, BANF1, KAT8, RWDD3,
ZC3H10, TRAPPC11, MED9, PRPF18, MZT2A, MATR3, BCL11B, JUNB, FAM43B, CNPY2, TARBP1, RNF208, NAB2, CRNKL1, CDK6, ACTG1, RBM15, AFG2A, GALR2, TIMM22, CPSF1, C1orf226, CALR, ZNHIT1, SEC31B,
KEAP1, RRAS, DUSP3, ETV3, KATNB1, SPHK1, NFATC3, DNAJB4, C19orf53, ILDR2, MUC1, SLC30A1, CCDC97, PIP4P1, TRIM4, ITGA9, CDK12, CITED2, RIOX2, DDX55, CSPG4, IL6R, ITGB1BP1, SLC20A2, TPGS1,
XPO1, PPIH, SDC1, EXOC4, CACUL1, RIBC2, TMEM50B, GMIP, KCNH4, HOMER1, ITGAV, HNRNPLL, PEX5, ARL14EPL, GLYR1, HS1BP3, UQCC2, KRTAP12-1, CIB1, PPY, WWC1, ELP3, NAPA, ELOF1, SMIM8,
KCNH1, RPH3AL, OVCA2, PCK1, IRF7, MED15, REEP5, DEPDC1, FLT3LG, ZNF181, TMEM128, NBR1, CFAP99, PTOV1, MTRES1, ID4, FDXR, UBE2D4, MAP2K4, SP4, TRBJ2-4, PCBP2, NUP58, CHEK1, U2SURP,
FNDC4, EIF1, UTP3, KIF26A, LOC102724159, FAN1, ZNF737, POLR1E, FLT3, PTGER4, SLC9A1, HSD11B1L, ZSCAN22, MBD6, FZD1, KAT14, FBXO34, PPP6R2, BTC, KCTD18, TFAP2A, TIGD2, USP9X, CNNM3, NEGR1,
TSLIG3A, RPL17, RAB22A, ZFP37, FAM120A2P, ECI2, DRAM2, SYT12, RALGDS, CIB2, FDX1, SH3RF1, MRPS16, FRS3, EMD, GRPEL1, ERO1A, FBXL6, ODC1, TLX3, HDAC4, CSRP1, RAD54L, PROSER2, WDHD1,
DGUOK, CDC42BPB, ADAM22, TMBIM1, LMNTD2, DDX41, PLEKHG4, CCDC146, VPS26C, MRPS24, HNF4G, RTF2, KNOP1, ZNF106, NACA2, MFSD8, DCAF5, NR2F6, CENPS, KLHL35, HAUS8, F2RL1, LRIG2, IL17D, RRM2B,
USP5, ATP5MK, MAN1A1, RELT, VPS13A, TBPL1, YY1AP1, BICDL1, C11orf91, DDX17, DESI2, SINHCAF, COA6, PABIR1, THAP7, ASMTL, COPB2, KDM4A, NUP153, RAVER1, C22orf23, RPUSD2, NTF3, TMEM91, SEMA3F,
NAA50, YPEL1, NFKBID, CHLSN, OSGIN2, AASDH, VPS11, GCC2, SLC6A19, GCLM, PDCD2, NOL9, PLCD1, RAPGEFL1, PSMC4, RPS10-NUDT3, ZNF615, GCC1, GPR137, SSC4D, ABCA5, AHSA1, ADAMTSL5, CCR3, ACTL6A,
ZNF425, TMEM131L, GPI, COL4A1, POU2AF1, FBXL16, NTHL1, STAM2, CCDC127, NXPH1, CEP170B, CHEK2, CFAP107, IQGAP2, NUBP2, LRIG3, BMAL1, USP14, GDF15, MACC1, HSD17B1, GOLM2, GRK6, POM121, RAPGEF2,
ZNF221, SYNCRIP, OLFM2, LYRM7, B3GALT4, TRNP1, POLN, TESK2, TNFRSF10B, PDPK1, OGG1, TBC1D25, PHPT1, C6orf52, AFTPH, NUDT21, KPNA3, CEP19, VGLL3, GPAM, GRIN2B, PHF3, DFFB, TCTN3, SETBP1,
SF1, RNF7, PANX1, SH3GL1, KDM1A, SLC39A6, AK6, BIN1, SNAP29, SLC12A9, COQ8A, NUP205, KIF20A, ATXN2L, LETM1, SDHB, PIGB, CSNK2B, PFKFB3, SMIM19, LMO4, KIFC2, SCAF8, PRPF19, SLC25A24,
ABHD13, C1orf174, TRAF6, EPHB4, POLR2D, C1orf159, MAP3K9, CRADD, MEGF9, PAM, UHRF1, CTSO, PCGF2, FXYD5, ELP4, CFAP20, WTAP, CCDC3, PTPN18, GPX2, PIP5KL1, TSHZ1, EEF1G, POLE3, PDCL,
ATXN7L3, TRAV17, RAB20, SOD2, KLHL7, BMS1, RER1, SRGAP2, FEM1A, NLN, MED20, DDX25, MYL11, RPRD2, AMN1, URI1, LOC402624, UFD1, ANKHD1, YBX3, NUDT17, LIN28A, ARFGEF2, PPIG, SDCBP,
VPS54, DDX49, NXPE3, MROH8, CKAP5, MBD1, SPOUT1, TUBB2B, ACAD10, SLC37A2, ASH2L, TRIT1, AKR1E2, EDF1, TENM4, RPS24, MADD, ARID2, ABCC4, CCDC91, NCAPH2, KIDINS220, ZNF511-PRAP1, NDUFC2-KCTD14, LIPC,
VPS13D, LITAFD, ADAM15, TTC39A, METTL23, FBXW9, ADRA1D, CACNA2D3, PLAC8, NAA20, KRR1, IL20, RPS11, ADSS2, RPS20, TRAPPC5, JMJD6, C12orf43, SEMA5A, FAAP20, PSMF1, CAND1, CERT1, CCDC85B, RPS10,
PICALM, ZFYVE1, IBTK, OGT, MRPL19, YWHAG, SRRM1, RDH11, SERPINB9, EFCAB11, BTG3, ZBTB8A, ADGRG3, RAPGEF1, TBC1D20, PITPNC1, NR1D2, STX16, PPIA, FAM241B, SPPL2B, TNFRSF12A, SMARCAL1, AP5S1, RAC1,
PPHLN1, NGDN, ARHGAP33, DUSP2, TOLLIP, ULK2, OSBPL8, BCKDHB, DENND2D, PCSK7, TRMT2A, ZBTB34, HINT3, TSC22D2, RAB40B, MYLIP, FNTA, ZNF710, PTP4A2, THRAP3, SMIM13, RBSN, POLR3C, UFSP1, DCAF7,
KCTD3, TCF3, CBLN1, FNDC3A, NOL10, TNFSF12, CARD19, SLC25A27, INKA1, FBXL13, RAP1GAP, AAK1, EXOC3, SCN5A, PHB2, LRP2BP, MGAT4A, HK2, ZNF589, PDGFRA, MEGF10, UBE4A, ANO8, SLC7A5, CENPL,
ZNF529, PREP, PHLPP1, DNAJC17, GET4, EZR, FADD, RCSD1, HDAC3, PDHX, KBTBD6, ZNF575, CAV1, RNF217, RGS19, TSPYL4, PTPRE, NDUFV3, TSPYL1, PBX2, ATL2, NPR2, TENT4A, FAM162A, GBP1,
PARP6, PITHD1, NCAM2, VEZT, PLCXD1, ACKR2, TRIM45, H2BC26, TBC1D4, TAF13, RAB5IF, GULP1, TIPARP, TRMT112, DLGAP1, LRRC57, ZNF891, MAP4K2, RNF215, ZNF92, NOSIP, VAMP2, SLC20A1, SOBP, JAK2,
GPR156, TMEM147, RNF145, GIMAP8, ZIC3, EHD4, ANKHD1-EIF4EBP3, DNHD1, IAH1, TIGD3, EFCAB14, SETD2, TMEM44, NPDC1, IFT172, DIAPH3, ZBTB44, SLC2A8, DLL3, RPS3, MLH1, TTC6, PLXND1, NXPH4, USP25,
CEP44, TPMT, GAN, PLEKHB2, PPP1R3G, PLEKHA1, SHARPIN, RIC3, MGAT5B, HSD17B6, GBA1, DNLZ, GGNBP2, SLC49A4, SLC45A3, HDAC5, USP22, NDUFA5, LSM2, TCAF1, MTIF2, MBD3L1, OSR2, YAF2, ACOX1,
GATAD2A, RND2, PLAA, VPS4A, IRX2, TBC1D17, THOC6, KRABD2
